Organism: Homo sapiens
Source: Enrichr library Rummagene transcription factors
Set type: gene sets mined from supplementary tables of open-access papers
Resource: https://rummagene.com/

Genes (12):
ATP5ME, CPLX1, CTBP1, DGKQ, FGFRL1, IDUA, MAEA, PDE6B, SLBP, SLC26A1, TACC3, ZNF880

Set: PMC2742312-1479-7364-3-3-221-S3.PDF-95-ZNF595 ZNF595
Study: PMC2742312
